glucan 1,4-alpha-glucosidase activity
Aspergillus nidulans FGSC A4, Gene Ontology annotations

Catalysis of the hydrolysis of terminal (1->4)-linked alpha-D-glucose residues successively from non-reducing ends of the chains with release of beta-D-glucose.

Identifier: GO:0004339
Synonyms: glucoamylase activity
Parent terms: is a alpha-glucosidase activity
Aspect: molecular function
Evidence codes: IEA electronic annotation

Genes annotated directly: enables, IEA (5):
- agdC (protein agdE)
- ANIA_02017 (protein agdA)
- ANIA_07402 (protein glaB)
- ANIA_11054 (glucan 1,3-alpha-glucosidase ROT2)
- ANIA_11143 (uncharacterized protein)
